Gene list: CHEBI:71224 CTD 00002410
Species: Homo sapiens
Database: Enrichr library DSigDB
Set type: genes related to a drug: targets, kinase assay hits, perturbation signatures and literature links
Resource: http://tanlab.ucdenver.edu/DSigDB/DSigDBv1.0/

Genes (13):
- ABCB11 (ATP binding cassette subfamily B member 11)
- ABCC1 (ATP binding cassette subfamily C member 1 (ABCC1 blood group))
- ALB (albumin)
- APEX1 (apurinic/apyrimidinic endodeoxyribonuclease 1)
- HPGD (15-hydroxyprostaglandin dehydrogenase)
- KDM4E (lysine demethylase 4E)
- MAPT (microtubule associated protein tau)
- NR0B2 (nuclear receptor subfamily 0 group B member 2)
- NR1H4 (nuclear receptor subfamily 1 group H member 4)
- POLK (DNA polymerase kappa)
- RECQL (RecQ like helicase)
- TDP1 (tyrosyl-DNA phosphodiesterase 1)
- UBE2N (ubiquitin conjugating enzyme E2 N)
